Organism: Mus musculus
Source: Gene Ontology annotations
Aspect: cellular component
Evidence codes: ISS sequence or structural similarity

Genes annotated directly (1):
- Vcl (vinculin): located in, ISS

GO term: inner dense plaque of desmosome
The desmosomal part containing the C-termini of desmoplakins which interact with the keratin intermediate filaments, serving to tether the intermediate filaments to the plasma membrane.
Identifier: GO:0090637
Parent terms: is a cellular anatomical structure; part of desmosome
